Transcription factor: ZNF547 (zinc finger protein 547)
Species: Homo sapiens
Database: ChEA3 tissue library, fibroblast
Content: genes co-expressed with the factor in samples of this tissue

Co-expressed genes (300):
RP13-254B10.1, RP5-1042K10.12, RP11-553K23.2, AGGF1P1, RP11-453E17.4, AGGF1P2, ADAM20, RPL21P136, RP5-1132H15.3, CR848007.5, CR769776.3, PRUNE1P1, AP000936.5, RP11-336N8.2, RP1-180M12.1, ELL3, UTY, RAB41, RP1-203P18.1, NFE2, DIXDC1, FDPSP7, CENPCP1, OSTCP4, RP3-399J4.4,
ZNF248, SNRPCP20, RP11-1110J8.1, ZNF433, ZP1, DNM1P48, NFIB, NT5DC1, NPM1P42, RAD23BP2, RP11-571F15.2, MTERF1, CTD-2028E8.1, RP11-430C7.2, THYN1, RPL18P10, AF224669.3, CDC42P3, TUBBP10, RPL7AP2, RP3-382I10.7, GPR162, BBS7, NHEJ1, AC012358.4,
SOCS4, ASB9, FASTKD2, INTS12, DYNLL1P5, AC008155.1, OXSM, MEAF6, AC109829.1, HNRNPA1P58, AP000647.3, RP11-168A11.4, RPS12P31, RSPRY1, RPL34P22, USP42, FNTAP1, ZNF815P, ETV2, ARV1, IQUB, LDHAP1, NKAPD1, RPL29P30, LIN37,
RAB33A, RPS18P9, PAQR8, HNRNPA1P70, LRCOL1, RP11-638I2.10, EEF1DP7, ZNF654, IFT25, PPP4R4, SAMD15, ACY1, VAMP1, TRGVB, GLYATL1P1, OR6M1, WASHC3, ZNF45, MFSD8, SLC35D2, CLEC4A, DCTN6, GRAMD4P7, CFAP57, REV1,
NDUFA12, OBI1, PTH2R, ACTR5, RP3-329A5.1, RP11-8P13.1, CMC1, SMIM26, COMMD2, HPF1, STAMBP, RP3-388M5.8, ARLN, AC009303.3, RP11-501C14.7, KRABD1, SKP1, ARL6IP5, ZNF230, METTL18, KBTBD3, RP11-123J14.1, MRPS18C, RP11-367J7.4, TXNL1,
SRI, AC016894.1, TAF7L, PET100, GPR21, RPL19P14, SNX19P1, SUMO1, RP11-475I24.9, RPS21P4, C1orf56, SRP54, ERGIC2, TP53RK, RP11-557J10.3, STAG3L1, DUSP11, ZBED5, SRP14, PHF11, PPIAL4D, NAA20, PIK3C3, AL135791.1, CALHM3,
SPATA12, IQCK, APOOP4, EBAG9, PIGHP1, RP5-1055C14.6, BTBD8, TMEM126A, FKBP3, PDSS2, DUS4L, TMEM267, LYRM1, NDUFB3, RP11-176H8.1, FAM238A, CTD-3193K9.1, HSPA1L, COX14, GTF2E2, MEIS1, TSPYL1, PPP3CA, SMIM30, AC027612.6,
RP3-521E19.3, COMMD6, SENP5, TRIAP1, TPM3P6, PPP1R3C, C14orf119, MTPAP, TMEM14C, PWP1, PRDM9, TIMM8A, ASB7, NFU1, RP11-94D20.1, CTB-152G17.5, CYP4F62P, EXOSC1, KMO, GALK2, CFAP20DC, MBTPS2, OR7E163P, FRG1HP, RP11-83A24.1,
TXNDC17, RP6-127F18.2, SEC22B, RBM4B, NDUFAF6, COMMD3-BMI1, GYPB, HIKESHI, RP11-259G18.1, HNRNPCP1, KYAT3, RPL23AP90, RASL12, PTS, ST13P16, OST4, CLCF1, BMS1P12, ARID5B, SUGT1, COMMD3, MYL12B, RP11-385D13.1, RP11-57G10.1, PTGR3,
ZNF671, C18ORF21, NDUFB4, ARL3, MAT2B, EIF4EBP3, SPATA31H1, SMIM29, RPS27L, CDC123, VSTM5, ZNF440, MRPL20P1, MED10, FTLP15, RP11-114H7.1, UQCRQ, CTC-487M23.8, OTUD7A, JAK3, TTC14, WTAPP1, RP11-463D19.2, ATP5MJ, ZNF181,
RP11-561C5.7, EEPD1, RP11-136C24.3, LACTB2, ETNK1, RBIS, MNAT1, ZNG1F, PHPT1, RABIF, TMEM60, ST13P12, COX6C, RP11-1217F2.1, ATPSCKMT, KCNJ5-AS1, UQCR11, PGGT1B, MAIP1, HSBP1, RP5-836E8.1, CHURC1, TUBGCP4, MRFAP1L1, RBBP4P1,
SELENOH, RHEBP2, TDRD3, C8orf76, C1orf52, ARL4A, SLC35C1, MRPL13, KRR1, SMIM7, COIL, SERPINB1, CIAPIN1, KGD4, CACYBPP2, FCRL3, POGLUT1, CIMAP3, METTL5, EHHADH, PNPLA4, RP3-426I6.2, SYF2, RBM22P12, DNAJC8
